# regulation of response to oxidative stress

Organism: Homo sapiens
Source: Harmonizome dataset GO Biological Process Annotations 2015
Set type: biological process

Any process that modulates the frequency, rate or extent of response to oxidative stress. (Gene Ontology, GO_1902882)

Genes (50):
- HSPB1 (heat shock protein family B (small) member 1)
- GPX1 (glutathione peroxidase 1)
- SNCA (synuclein alpha)
- BMP7 (bone morphogenetic protein 7)
- GPR37 (G protein-coupled receptor 37)
- BAG5 (BAG cochaperone 5)
- MCL1 (MCL1 apoptosis regulator, BCL2 family member)
- SZT2 (SZT2 subunit of KICSTOR complex)
- HGF (hepatocyte growth factor)
- SESN2 (sestrin 2)
- HEBP2 (heme binding protein 2)
- PYCR1 (pyrroline-5-carboxylate reductase 1)
- PARK7 (Parkinsonism associated deglycase)
- NOL3 (nucleolar protein 3)
- UBQLN1 (ubiquilin 1)
- SFPQ (splicing factor proline and glutamine rich)
- HTRA2 (HtrA serine peptidase 2)
- VNN1 (vanin 1)
- GPR37L1 (G protein-coupled receptor 37 like 1)
- STK26 (serine/threonine kinase 26)
- LRRK2 (leucine rich repeat kinase 2)
- HP (haptoglobin)
- FBXW7 (F-box and WD repeat domain containing 7)
- NOX1 (NADPH oxidase 1)
- ATF4 (activating transcription factor 4)
- NME5 (NME/NM23 family member 5)
- MMP3 (matrix metallopeptidase 3)
- PDILT (protein disulfide isomerase like, testis expressed)
- PRKN (parkin RBR E3 ubiquitin protein ligase)
- CD36 (CD36 molecule (CD36 blood group))
- INS (insulin)
- P4HB (prolyl 4-hydroxylase subunit beta)
- NFE2L2 (NFE2 like bZIP transcription factor 2)
- AKT1 (AKT serine/threonine kinase 1)
- TRAP1 (TNF receptor associated protein 1)
- SOD1 (superoxide dismutase 1)
- MET (MET proto-oncogene, receptor tyrosine kinase)
- SOD2 (superoxide dismutase 2)
- MAPK7 (mitogen-activated protein kinase 7)
- SIRT1 (sirtuin 1)
- PDIA2 (protein disulfide isomerase family A member 2)
- TXN (thioredoxin)
- SESN1 (sestrin 1)
- SESN3 (sestrin 3)
- HIF1A (hypoxia inducible factor 1 subunit alpha)
- RACK1 (receptor for activated C kinase 1)
- NONO (non-POU domain containing octamer binding)
- HDAC6 (histone deacetylase 6)
- FBLN5 (fibulin 5)
- PINK1 (PTEN induced kinase 1)

Link: http://amigo.geneontology.org/amigo/term/GO:1902882
